Disease: Joubert Syndrome 27
Species: Xenopus laevis
Database: Alliance of Genome Resources disease annotations
Description: A Joubert syndrome that has material basis in homozygous or compound heterozygous mutation in the B9D1 gene on chromosome 17p11.
Identifier: DOID:0110996
Synonyms: JBTS27
Parent terms: is a Joubert syndrome; is a intellectual disability
Evidence codes: IEA electronic annotation

Associated genes (2):
- b9d1.L (B9 protein domain 1 L homeolog): implicated via orthology, IEA based on B9D1 (Hsa)
- b9d1.S (B9 protein domain 1 S homeolog): implicated via orthology, IEA based on B9D1 (Hsa)
